Organism: Homo sapiens
Source: ChEA3 tissue library, brain
Content: genes co-expressed with the factor in samples of this tissue

Co-expressed genes (300):
RP11-359P18.5, BOD1P2, AF228730.13, FBXW4P1, BIN2P1, ACTR3BP3, CTD-2530H12.5, EPGN, GSTA8P, BPTF, GK2, DENND1B, SRGAP3, TRIM13, NSRP1, RP11-434C1.4, KNOP1P5, NCAPD2P1, KMT2C, LCTL, LCOR, ATP5PBP1, TRDMT1, PROZ, SPRR2E,
VN1R4, C7orf25, RBPJL, SAPCD2P3, LRRC37A14P, MOSPD2, RP11-420K14.2, LGALS9C, HMGCR, CES1P2, RP11-420K14.3, CNOT1, RHOT1P3, OR4A44P, ACTR3BP6, TUBB4BP5, UACA, RP11-268P4.2, RFX8, RP11-433C9.3, PRB2, SPATA31D5P, SPRTN, RP3-366N23.4, ZNF570,
TSPY14P, AKR1B15, RBBP6, EBF2, TEX9, RASSF3, PTGR2, OR7A3P, OR2W5, PALLD, NMNAT1P2, CYCSP43, DPP10, AE000658.25, TCP1, UBE2H, RC3H2, AMIGO2, NCOR1, AE000660.4, CFB, CTSK, ARID4A, CTD-2583A14.11, SPATA13,
HNRNPA3P11, RP11-56H16.1, BDNF, IL2RA, PTPN13, RP4-764D2.1, FAM151B, ALPK1, CH507-216K13.1, RP11-255M6.1, RPS3AP9, HSD17B7P1, HOXC12, TBC1D23, ELF2, OR51B8P, CSNK1G1, ZNF587, MYH10, RDH16, SLC25A38P1, DLGAP5, PRDX2P3, LYL1, ATL3,
EIF4EP1, DHX40, P2RY8, CCNG1P1, HACD2, GS1-124K5.10, RANBP2, POTEG, ADAM21P1, KLHL24, TASOR, SLFN5, CA12, COG6, CREB1, RP11-757O6.7, PTBP3, TAF1B, CTNND1, EIF4E, ZNF496, SCART1, DDIT4L, SP1, RP11-9J18.1,
GPCPD1, HELZ, ZNF146, ACSM2A, FAM91A1, SFT2D2, HSPD1P15, RSPH3, CCDC83, MIER1, EFCAB3, RAPH1, ANXA4, LRP6, CTC-260E6.9, STAB2, GNAQ, MCOLN2, AKAP13, HSBP1L1, BIRC6, DICER1, FAM90A26, BTAF1, HTN1,
RP11-726G1.1, WDR36, GALR1, CYP51A1P3, HIF1A, SYNC, G6PC1, METTL21EP, TFRC, CELF1, AL137860.1, DHTKD1, SUZ12, MED13, TRIM55, DNAJC16, TANC1, PPP1R3B, CDRT15P14, FBXO40, AC009237.8, WHAMMP3, NSMAF, USP37, NXNL2,
ARHGAP29, PGAP1, PHACTR2, CTD-2319I12.10, ZKSCAN8, SLC2A3P1, PRSS8, ENAH, REST, RP11-154P18.2, MORF4L1, PHIP, MAP1B, PCMTD1, GXYLT1, ARHGAP18, C8orf74, CFAP69, UVSSA, KRR1, PABPC1L, OR13C1P, CTD-3030D20.1, XCR1, SREK1,
ZNF124, SLC30A2, DDX3X, ADAM10, DOCK11, TLCD2, HEATR1, COLEC11, PPP1R3G, BANF2, RP11-472F14.4, STX8P1, SLC18A1, AC008072.1, ADGRL2, RP11-170N16.1, EDARADD, AGK, CTD-2192J16.17, RP11-51L5.7, UGT1A1, NUFIP2, ANKRD50, DGKA, LIN54,
FNDC5, CALD1, ADNP, DPAGT1, PTPRE, CASP14, RP4-781L3.1, PPP2R5E, CTD-2557P19.4, ZFYVE26, TECRL, OR10V3P, TRPM7, SENP8, POTEC, U2SURP, RPL7P29, ERICH4, POLR2B, AC243687.1, IBTK, RP11-622O11.5, RSPRY1, ZDBF2, SLC7A9,
RPL5P20, ZBTB10, USP53, RP11-114G11.3, PUS7L, PTPN14, TIGD1, EXOC8, USP45, GLRA1, ATL2, PAQR3, SLC38A2, ADGRD2, GNE, CYB5R4, USP34, OGT, CCNT1, TGIF1, GPC4, PTCD3, GSDMD, RP11-462D18.2, UMOD,
KCNE4, PCM1, GABRE, TSC22D2, SKIC3, TPH2, PDE5A, VPS54, PCNX1, UBN2, TMC3, SLC33A1, COPB1, TMEM167A, SEC22A, CCSER1, LL0XNC01-116E7.5, FGD4, ZBTB21, PRORY, ZNF286A, CTCFL, CTD-2522E6.4, CYSLTR1, ADGRG4

Transcription factor: ETV3 (ETS variant transcription factor 3)
